# oxidative phosphorylation

Organism: Homo sapiens
Source: Harmonizome dataset KEGG Pathways
Set type: pathway
Association: protein-pathway associations from curated pathways
Measurement: association by literature curation

The phosphorylation of ADP to ATP that accompanies the oxidation of a metabolite through the operation of the respiratory chain. Oxidation of compounds establishes a proton gradient across the membrane, providing the energy for ATP synthesis. (Gene Ontology, GO_0006119)

Genes (126):
- NDUFC2 (NADH:ubiquinone oxidoreductase subunit C2)
- NDUFS3 (NADH:ubiquinone oxidoreductase core subunit S3)
- ATP6V1E2 (ATPase H+ transporting V1 subunit E2)
- ATP6V1B1 (ATPase H+ transporting V1 subunit B1)
- PPA2 (inorganic pyrophosphatase 2)
- COX6A1 (cytochrome c oxidase subunit 6A1)
- NDUFA7 (NADH:ubiquinone oxidoreductase subunit A7)
- UQCRFS1 (ubiquinol-cytochrome c reductase, Rieske iron-sulfur polypeptide 1)
- PPA1 (inorganic pyrophosphatase 1)
- COX7B2 (cytochrome c oxidase subunit 7B2)
- COX5B (cytochrome c oxidase subunit 5B)
- SDHD (succinate dehydrogenase complex subunit D)
- NDUFA1 (NADH:ubiquinone oxidoreductase subunit A1)
- COX6A2 (cytochrome c oxidase subunit 6A2)
- NDUFB7 (NADH:ubiquinone oxidoreductase subunit B7)
- ATP6V1B2 (ATPase H+ transporting V1 subunit B2)
- COX10 (cytochrome c oxidase assembly factor heme A:farnesyltransferase COX10)
- COX5A (cytochrome c oxidase subunit 5A)
- ATP5MC2 (ATP synthase membrane subunit c locus 2)
- ATP6V0A1 (ATPase H+ transporting V0 subunit a1)
- ATP5PO (ATP synthase peripheral stalk subunit OSCP)
- UQCRQ (ubiquinol-cytochrome c reductase complex III subunit VII)
- NDUFA5 (NADH:ubiquinone oxidoreductase subunit A5)
- MT-ATP8 (mitochondrially encoded ATP synthase 8)
- UQCRH (ubiquinol-cytochrome c reductase hinge protein)
- ATP5MG (ATP synthase membrane subunit g)
- NDUFB8 (NADH:ubiquinone oxidoreductase subunit B8)
- NDUFA13 (NADH:ubiquinone oxidoreductase subunit A13)
- NDUFB6 (NADH:ubiquinone oxidoreductase subunit B6)
- ATP6V1C2 (ATPase H+ transporting V1 subunit C2)
- NDUFV2 (NADH:ubiquinone oxidoreductase core subunit V2)
- COXFA4L2 (cytochrome c oxidase hypoxia associated subunit FA4L2)
- ATP6V1G1 (ATPase H+ transporting V1 subunit G1)
- NDUFA10 (NADH:ubiquinone oxidoreductase subunit A10)
- ATP6V0A2 (ATPase H+ transporting V0 subunit a2)
- ATP6V0D1 (ATPase H+ transporting V0 subunit d1)
- ATP6V1E1 (ATPase H+ transporting V1 subunit E1)
- MT-CO3 (mitochondrially encoded cytochrome c oxidase III)
- MT-ND1 (mitochondrially encoded NADH dehydrogenase 1)
- SDHB (succinate dehydrogenase complex iron sulfur subunit B)
- COXFA4 (cytochrome c oxidase associated subunit FA4)
- NDUFA2 (NADH:ubiquinone oxidoreductase subunit A2)
- NDUFA6 (NADH:ubiquinone oxidoreductase subunit A6)
- COX8A (cytochrome c oxidase subunit 8A)
- NDUFC1 (NADH:ubiquinone oxidoreductase subunit C1)
- ATP5F1A (ATP synthase F1 subunit alpha)
- NDUFB2 (NADH:ubiquinone oxidoreductase subunit B2)
- NDUFS7 (NADH:ubiquinone oxidoreductase core subunit S7)
- MT-ND6 (mitochondrially encoded NADH dehydrogenase 6)
- COX7A2 (cytochrome c oxidase subunit 7A2)
- NDUFB1 (NADH:ubiquinone oxidoreductase subunit B1)
- ATP5PD (ATP synthase peripheral stalk subunit d)
- MT-CYB (mitochondrially encoded cytochrome b)
- ATP5F1C (ATP synthase F1 subunit gamma)
- NDUFB3 (NADH:ubiquinone oxidoreductase subunit B3)
- ATP5MC3 (ATP synthase membrane subunit c locus 3)
- COX7B (cytochrome c oxidase subunit 7B)
- COX4I2 (cytochrome c oxidase subunit 4I2)
- UQCRC1 (ubiquinol-cytochrome c reductase core protein 1)
- MT-ND4L (mitochondrially encoded NADH 4L dehydrogenase)
- ATP5F1D (ATP synthase F1 subunit delta)
- ATP5F1E (ATP synthase F1 subunit epsilon)
- NDUFV3 (NADH:ubiquinone oxidoreductase subunit V3)
- MT-ND2 (mitochondrially encoded NADH dehydrogenase 2)
- ATP6V1F (ATPase H+ transporting V1 subunit F)
- NDUFS4 (NADH:ubiquinone oxidoreductase subunit S4)
- NDUFB11 (NADH:ubiquinone oxidoreductase subunit B11)
- NDUFAB1 (NADH:ubiquinone oxidoreductase subunit AB1)
- COX6B2 (cytochrome c oxidase subunit 6B2)
- ATP6AP1 (ATPase H+ transporting accessory protein 1)
- ATP5PF (ATP synthase peripheral stalk subunit F6)
- LHPP (phospholysine phosphohistidine inorganic pyrophosphate phosphatase)
- NDUFB5 (NADH:ubiquinone oxidoreductase subunit B5)
- ATP6V1A (ATPase H+ transporting V1 subunit A)
- ATP4A (ATPase H+/K+ transporting subunit alpha)
- ATP6V0E1 (ATPase H+ transporting V0 subunit e1)
- SDHC (succinate dehydrogenase complex subunit C)
- ATP6V0C (ATPase H+ transporting V0 subunit c)
- ATP6V1G2 (ATPase H+ transporting V1 subunit G2)
- NDUFB9 (NADH:ubiquinone oxidoreductase subunit B9)
- TCIRG1 (T cell immune regulator 1, ATPase H+ transporting V0 subunit a3)
- COX6C (cytochrome c oxidase subunit 6C)
- ATP5PB (ATP synthase peripheral stalk-membrane subunit b)
- ATP4B (ATPase H+/K+ transporting subunit beta)
- MT-CO2 (mitochondrially encoded cytochrome c oxidase II)
- NDUFV1 (NADH:ubiquinone oxidoreductase core subunit V1)
- UQCRB (ubiquinol-cytochrome c reductase binding protein)
- MT-CO1 (mitochondrially encoded cytochrome c oxidase I)
- NDUFS8 (NADH:ubiquinone oxidoreductase core subunit S8)
- ATP6V0D2 (ATPase H+ transporting V0 subunit d2)
- NDUFS1 (NADH:ubiquinone oxidoreductase core subunit S1)
- NDUFA3 (NADH:ubiquinone oxidoreductase subunit A3)
- ATP5ME (ATP synthase membrane subunit e)
- UQCRC2 (ubiquinol-cytochrome c reductase core protein 2)
- ATP6V0B (ATPase H+ transporting V0 subunit b)
- COX4I1 (cytochrome c oxidase subunit 4I1)
- COX17 (cytochrome c oxidase copper chaperone COX17)
- MT-ND5 (mitochondrially encoded NADH dehydrogenase 5)
- NDUFA11 (NADH:ubiquinone oxidoreductase subunit A11)
- SDHA (succinate dehydrogenase complex flavoprotein subunit A)
- MT-ND4 (mitochondrially encoded NADH dehydrogenase 4)
- ATP6V1D (ATPase H+ transporting V1 subunit D)
- NDUFB10 (NADH:ubiquinone oxidoreductase subunit B10)
- ATP5F1B (ATP synthase F1 subunit beta)
- CYC1 (cytochrome c1)
- ATP5MC1 (ATP synthase membrane subunit c locus 1)
- NDUFS2 (NADH:ubiquinone oxidoreductase core subunit S2)
- ATP12A (ATPase H+/K+ transporting non-gastric alpha2 subunit)
- COX7C (cytochrome c oxidase subunit 7C)
- NDUFA9 (NADH:ubiquinone oxidoreductase subunit A9)
- NDUFA12 (NADH:ubiquinone oxidoreductase subunit A12)
- ATP6V0A4 (ATPase H+ transporting V0 subunit a4)
- COX8C (cytochrome c oxidase subunit 8C)
- NDUFA8 (NADH:ubiquinone oxidoreductase subunit A8)
- COX6B1 (cytochrome c oxidase subunit 6B1)
- COX7A1 (cytochrome c oxidase subunit 7A1)
- ATP6V1H (ATPase H+ transporting V1 subunit H)
- MT-ATP6 (mitochondrially encoded ATP synthase 6)
- MT-ND3 (mitochondrially encoded NADH dehydrogenase 3)
- ATP5MF (ATP synthase membrane subunit f)
- NDUFB4 (NADH:ubiquinone oxidoreductase subunit B4)
- COX15 (cytochrome c oxidase assembly factor COX15)
- ATP6V1G3 (ATPase H+ transporting V1 subunit G3)
- NDUFS5 (NADH:ubiquinone oxidoreductase subunit S5)
- ATP6V1C1 (ATPase H+ transporting V1 subunit C1)
- NDUFS6 (NADH:ubiquinone oxidoreductase subunit S6)

Link: http://www.genome.jp/kegg/pathway/hsa/hsa00190.html
